Organism: Homo sapiens
Source: KEA3, STRING library
Content: functional partners from STRING

Associated proteins (1268):
A1BG-AS1, ABCB9, ABL1, ABL2, ABR, ACOT7, ACP7, ACTA1, ACTB, ACTG1, ACTR2, ACTR3, ACTR3B, ACTR3C, ACTR5, ACVR1, ACVR1B, ACVR1C, ACVR2A, ACVR2B, ACVRL1, AFDN, AGRN, AIF1, AIF1L,
AJUBA, AK4, AKT1, AKT2, AKT3, ALAS1, ALAS2, ALB, ALK, AMHR2, ANKIB1, ANKK1, API5, APP, AR, ARAF, ARAP1, ARF1, ARF3, ARF4, ARF5, ARF6, ARFGEF1, ARHGAP12, ARHGAP15,
ARHGAP19, ARHGAP27, ARHGAP29, ARHGAP31, ARHGAP32, ARHGAP35, ARHGAP39, ARHGAP45, ARHGAP9, ARHGDIA, ARHGEF1, ARHGEF11, ARHGEF12, ARHGEF17, ARHGEF18, ARHGEF2, ARHGEF25, ARHGEF37, ARHGEF38, ARHGEF4, ARHGEF6, ARHGEF7, ARHGEF9, ARL1, ARL10,
ARL11, ARL13B, ARL14, ARL15, ARL16, ARL17A, ARL17B, ARL3, ARL4A, ARL4C, ARL4D, ARL5A, ARL5B, ARL5C, ARL6, ARL8A, ARL8B, ARL9, ARPC1A, ARPC1B, ARPC2, ARPC5L, ASPM, ATP6V0C, ATP6V1B1,
ATP6V1B2, ATP6V1H, ATXN2L, AURKA, AURKB, AURKC, AXIN1, AXIN2, AXL, BAIAP2, BCKDK, BCL2L1, BCL2L11, BCR, BLK, BMPR1A, BMPR1B, BMPR2, BMS1, BMX, BOP1, BRAF, BRCA2, BRSK1, BRSK2,
BTK, C2CD4C, CABP1, CABP2, CABP4, CABP5, CABP7, CALB1, CALB2, CALM1, CALM2, CALM3, CALML3, CALML4, CALML5, CALML6, CALN1, CAMK1, CAMK1D, CAMK1G, CAMK2A, CAMK2D, CAMKK1, CAMKK2, CARMIL1,
CASP3, CASP8, CASP9, CCDC85A, CCM2, CCNA1, CCNA2, CCNB1, CCNB2, CCNB3, CCND1, CCNE1, CCNE2, CCNF, CCNG1, CCNG2, CCNI, CCNI2, CCNJL, CCNK, CCNO, CCNP, CCNT1, CD2AP, CD300A,
CD300LB, CD300LF, CD81, CDC14A, CDC14B, CDC25A, CDC25B, CDC25C, CDC34, CDC42, CDC42BPA, CDC42BPB, CDC42BPG, CDC5L, CDC7, CDH1, CDH2, CDH5, CDK1, CDK14, CDK15, CDK16, CDK17, CDK18, CDK2,
CDK3, CDK4, CDK5, CDK5RAP3, CDK6, CDK7, CDK9, CDKL2, CDKN1A, CDKN2A, CDKN3, CENPE, CETN1, CETN2, CETN3, CFL1, CFL2, CHD1, CHD1L, CHD8, CHEK1, CHEK2, CHMP4A, CHMP4B, CHMP4C,
CHN1, CHN2, CHP1, CHP2, CHRM1, CHRNA1, CHUK, CIB1, CIB2, CIB3, CIB4, CIT, CLIP4, CLXN, CLYBL, CNKSR2, COIL, COMMD4, COPB1, CPLANE2, CREB1, CRK, CRTC1, CSK, CSNK1A1,
CTBP1, CTBP2, CTNNB1, CTNND1, CTTN, CUL1, CWF19L1, CYB5R4, CYCS, CYFIP2, DAAM1, DAAM2, DAG1, DAPK3, DCP2, DCTN2, DDX10, DDX27, DDX55, DDX6, DGCR6L, DHX16, DHX8, DIAPH1, DIDO1,
DIRAS1, DIRAS2, DIRAS3, DISP3, DLG3, DLG4, DMC1, DMD, DMPK, DNAJC27, DNAJC6, DNAJC8, DNMBP, DOC2B, DRC8, DSTN, DSTYK, DUSP1, DUSP10, DUSP12, DUSP13B, DUSP14, DUSP15, DUSP16, DUSP18,
DUSP19, DUSP2, DUSP21, DUSP22, DUSP23, DUSP26, DUSP28, DUSP29, DUSP3, DUSP4, DUSP5, DUSP6, DUSP7, DUSP8, DUSP9, DVL1, DVL2, DVL3, DYRK2, DYRK3, EEF1A1, EFCAB11, EFCAB13, EFCAB3, EFCAB6,
EFCAB7, EFCAB9, EGF, EGFR, EIF4E, EIF4EBP1, ELFN2, ENAH, ENTHD1, EPCAM, EPHA1, EPHA10, EPHA2, EPHA3, EPHA4, EPHA5, EPHA6, EPHA7, EPHA8, EPHB1, EPHB2, EPHB3, EPHB4, EPHB6, EPM2A,
EPN1, EPN2, EPN3, ERAS, ERBB2, ERN1, ERN2, ESR1, EYS, EZH2, EZR, F2RL2, FAM177A1, FARP1, FASLG, FBLIM1, FBXO42, FCER1G, FCER2, FCSK, FER, FES, FEZF1, FEZF2, FGD4,
FGF1, FGFR2, FGR, FHDC1, FHL1, FHL2, FHL3, FHL5, FLNA, FLNB, FMN1, FMN2, FMNL1, FMR1, FN1, FOXO1, FOXO3, FRK, FRMD5, FUBP1, FXR1, FXR2, FYN, G6PD, GAB1,
GAB2, GAK, GALNT12, GAPDH, GATA2, GATA4, GATAD2A, GEM, GGA1, GGA2, GGNBP2, GINS1, GIT1, GIT2, GMIP, GNAI3, GNB1, GNB2, GNB3, GNB4, GNB5, GNE, GNG12, GOLGA2, GPN2,
GRB2, GREM1, GRID2IP, GSE1, GSK3A, GSK3B, GTF2E1, GTF3C5, GUCA1A, GUCA1B, GUCA1C, GUCY2F, H3-7, HAS1, HAS2, HAS3, HCK, HECW2, HGF, HIC1, HIC2, HIPK4, HNRNPH3, HNRNPL, HOXD10,
HPCA, HPCAL1, HPCAL4, HPGDS, HRAS, HSP90AA1, HSP90AB1, HSPG2, HSPH1, HTT, IGDCC3, IGF1, IGF1R, IGF2, IGHV4-38-2, IKBKB, IKBKE, ILK, ILKAP, INF2, INKA1, INKA2, INS, INSR, INSRR,
INTS8, IP6K1, IP6K2, IP6K3, IPMK, IQCB1, IQGAP1, IQSEC3, IRAK1, IRAK2, IRAK3, IRAK4, ISCA2, ITCH, ITGA1, ITGA5, ITGAV, ITGB1, ITGB3, ITGB5, ITK, ITSN1, ITSN2, JAK1, JAK2,
JAK3, JAKMIP1, JAM2, JAM3, JPH2, JUN, KCNIP1, KCNIP2, KCNIP3, KCNIP4, KDM3B, KHSRP, KIF11, KIF12, KIF13A, KIF13B, KIF14, KIF15, KIF16B, KIF17, KIF18A, KIF18B, KIF19, KIF1A, KIF1B,
KIF1C, KIF20A, KIF20B, KIF21A, KIF21B, KIF22, KIF23, KIF24, KIF25, KIF26A, KIF26B, KIF27, KIF2A, KIF2B, KIF2C, KIF3A, KIF3B, KIF3C, KIF4A, KIF4B, KIF5A, KIF5B, KIF5C, KIF6, KIF7,
KIF9, KIFC1, KIFC2, KIFC3, KIN, KLHDC1, KLHDC10, KLHDC2, KLHDC9, KLHL42, KRAS, KREMEN1, KREMEN2, KRIT1, KSR1, KSR2, LAMA1, LAMA2, LAMA3, LAMA4, LAMA5, LAMB1, LAMB2, LAMB3, LAMC1,
LAMC2, LAMC3, LAMTOR3, LARP7, LCK, LGI2, LIG3, LIMCH1, LIMD1, LIMK1, LIMK2, LIMS1, LIMS2, LIMS3, LIMS4, LMCD1, LMO7, LPGAT1, LPP, LRIG2, LRRK1, LRRK2, LSG1, LTK, LYN,
MAF1, MAGI1, MALRD1, MAMDC4, MAP2K1, MAP2K2, MAP2K3, MAP2K5, MAP2K6, MAP2K7, MAP3K1, MAP3K10, MAP3K11, MAP3K14, MAP3K19, MAP3K2, MAP3K20, MAP3K21, MAP3K3, MAP3K4, MAP3K7, MAP3K8, MAP3K9, MAP4, MAPK1,
MAPK10, MAPK11, MAPK12, MAPK13, MAPK14, MAPK15, MAPK3, MAPK4, MAPK6, MAPK7, MAPK8, MAPK9, MAPKAP1, MAPKAPK2, MAPKAPK3, MAPKAPK5, MARCHF4, MARK2, MARK3, MAST1, MATK, MBNL1, MBP, MCF2, MCM3,
MCM5, MDC1, MDGA2, MED12, MED23, MED24, MED25, MED4, MEF2D, MELK, MERTK, MET, MKNK2, MLH1, MLH3, MLKL, MMP14, MMP2, MMP9, MOB1A, MOB1B, MOB2, MORF4L1, MOS, MRAS,
MSH2, MSH6, MSN, MST1R, MT-CO1, MTA3, MTOR, MUSK, MUTYH, MVB12B, MXRA8, MYC, MYH1, MYH10, MYH11, MYH13, MYH14, MYH15, MYH2, MYH3, MYH4, MYH6, MYH7, MYH7B, MYH8,
MYH9, MYL1, MYL10, MYL11, MYL12A, MYL12B, MYL2, MYL3, MYL4, MYL5, MYL6, MYL6B, MYL7, MYL9, MYLK, MYLK2, MYLK3, MYLK4, MYO10, MYO15A, MYO16, MYO18A, MYO18B, MYO19, MYO1A,
MYO1B, MYO1C, MYO1D, MYO1E, MYO1F, MYO1G, MYO1H, MYO3A, MYO3B, MYO5A, MYO5B, MYO5C, MYO6, MYO7A, MYO7B, MYO9A, MYO9B, NAA20, NAA25, NAA60, NAMPT, NAP1L1, NAP1L2, NAP1L3, NAP1L4,
NAP1L5, NAP1L6P, NCALD, NCBP1, NCF1, NCF4, NCK1, NCK2, NCS1, NEK2, NEK6, NELFA, NELFE, NET1, NF1, NF2, NFATC2IP, NFKB1, NFKBIA, NFKBIB, NHERF2, NIBAN2, NIM1K, NISCH, NKRF,
NOP9, NOS3, NOTCH1, NR3C1, NRAS, NRROS, NTNG2, NTRK1, NTRK2, NTRK3, NUTF2, OCM, OCM2, ORC3, ORMDL3, OXSR1, PACSIN1, PAFAH1B2, PAFAH1B3, PAK1, PAK1IP1, PAK2, PAK3, PAK5, PAPOLA,
PARD6A, PARD6B, PARVA, PARVB, PASK, PAX8, PAXIP1, PBK, PCED1A, PDIK1L, PDK1, PDK2, PDK3, PDK4, PDPK1, PDXP, PFKFB4, PHACTR2, PHKG1, PHKG2, PI4KB, PIGM, PIK3C2G, PIK3CA, PIK3CG,
PIK3R1, PIM1, PIM2, PIM3, PKDCC, PKIB, PKMYT1, PKN2, PLA2G2A, PLEK, PLEKHG4B, PLEKHH3, PLK1, PLK2, PLK3, PLK4, PLK5, PLXNB2, PLXNC1, PMS1, PMS2, PNCK, PODXL, POGZ, POLD1,
POLR1H, POMC, POTEF, PPAN, PPARG, PPM1A, PPM1B, PPM1E, PPM1F, PPM1G, PPME1, PPP1R13L, PPP2R5A, PPP2R5B, PPP2R5C, PPP2R5D, PPP2R5E, PPP3R1, PPP3R2, PRDM10, PREX1, PREX2, PRICKLE1, PRICKLE2, PRICKLE3,
PRICKLE4, PRKAA1, PRKAA2, PRKACA, PRKACB, PRKACG, PRKCE, PRKCI, PRKCZ, PRKD1, PRKD2, PRKD3, PRKN, PRKX, PRMT5, PRPF8, PRRC1, PTEN, PTK2, PTK6, PTK7, PTPA, PTPDC1, PTPN2, PTPN4,
PTPN7, PTPRK, PUM1, PUM3, PVALB, PXN, RAB11A, RAB11B, RAB12, RAB14, RAB25, RAB2A, RAB2B, RAB39A, RAB39B, RAB40A, RAB42, RAB4A, RAB4B, RABEPK, RABL2A, RABL2B, RAC1, RAC2, RAC3,
RACGAP1, RACK1, RAD51, RAD51B, RAD51C, RAD51D, RAD54B, RAD54L, RADIL, RAF1, RALA, RALB, RALGPS1, RALGPS2, RAN, RAP1A, RAP1B, RAP2A, RAP2B, RAP2C, RAPGEF1, RAPSN, RASA1, RASD1, RASD2,
RASGEF1B, RASGRF1, RASGRF2, RASGRP1, RASGRP2, RASGRP3, RASGRP4, RASIP1, RASL10A, RASL10B, RASL11A, RASL11B, RASL12, RAVER1, RBM27, RCC1, RCC2, RCVRN, REM1, REM2, RERG, RERGL, RHBDL3, RHEB, RHEBL1,
RHO, RHOA, RHOB, RHOBTB1, RHOBTB2, RHOBTB3, RHOC, RHOD, RHOF, RHOG, RHOH, RHOJ, RHOQ, RHOT1, RHOT2, RHOU, RHOV, RICTOR, RIPK1, RIPK2, RIPK3, RIPK4, RIT1, RIT2, RNASEH2B,
RNASEL, RND1, RND2, RND3, RNF157, RNF216, RNF43, RNF6, RNGTT, ROBO1, ROBO2, ROCK1, ROCK2, ROR1, ROR2, ROS1, RPRD1A, RPRD1B, RPS27, RPS27L, RPS6, RPS6KA1, RPS6KA4, RPS6KB1, RPS6KB2,
RPS6KC1, RRAD, RRAS, RRAS2, RRP1, RSPO2, RWDD2A, SAMD4B, SAP30BP, SARAF, SCAF4, SCAF8, SCEL, SCGN, SCRIB, SEMA6A, SEPTIN1, SEPTIN12, SEPTIN2, SEPTIN3, SEPTIN4, SEPTIN5, SEPTIN7, SEPTIN9, SETD6,
SETDB1, SFN, SGK1, SGK2, SGK3, SH3RF2, SIN3A, SIN3B, SIRT1, SLC26A3, SLC44A4, SLIT1, SLIT2, SLITRK3, SMAD2, SMAD4, SMAD7, SMAP1, SMARCA5, SNRNP200, SNW1, SORBS3, SOS1, SOS2, SPAST,
SPATA13, SPATA21, SPI1, SPOP, SPOPL, SPRED1, SPTBN1, SPTBN2, SPTLC2, SPTLC3, SQLE, SRC, SRCAP, SREK1, SRF, SRMS, SRPK1, SRPK2, SRRM2, SRSF2, SRSF8, SSH1, SSH2, SSH3, ST7L,
STARD9, STAT3, STK17B, STK24, STK25, STK26, STK3, STK32A, STK32C, STK38, STK38L, STK4, STMN1, STMN2, STMN3, STMN4, STXBP4, STYX, STYXL1, STYXL2, SUGP1, SUGT1, SULT1E1, SUPT16H, SUPT5H,
SYK, SYMPK, SYNGAP1, TAB1, TBC1D4, TBC1D8B, TBK1, TBL1X, TEC, TEN1-CDK3, TES, TESC, TESK1, TESK2, TEX2, TGFBR1, TGFBR2, THBS1, THBS2, THEM4, THEMIS, THUMPD3, TIA1, TIAM1, TIAM2,
TIMELESS, TIMMDC1, TJP1, TLK2, TLN1, TLR2, TLR4, TM2D2, TMEM250, TMEM9B, TMPRSS11A, TMX2, TNF, TNFRSF4, TNNC1, TNNC2, TNNI3K, TNS1, TNS2, TNS3, TNS4, TP53, TPTE, TPTE2, TRAF6,
TRAP1, TRAPPC5, TRERF1, TRIL, TRIM23, TRIP6, TRIR, TSC1, TSC2, TSSK1B, TSSK2, TSSK3, TSSK6, TTLL12, TUBB, TUBB2A, TUBB2B, TUBB4A, TUBB4B, TUBB8, TUBB8B, TXK, TYK2, TYRO3, UBE2G1,
UBE2R2, UBFD1, UBLCP1, USP10, USP14, USP28, USP32, USP8, UTP14A, UTP14C, UTRN, VASP, VAV2, VAV3, VCL, VEGFA, VPS35, VSNL1, VTN, VWA1, WAS, WASF1, WASF2, WASF3, WASL,
WBP11, WDR31, WDR46, WEE1, WEE2, WSCD1, WSCD2, WTIP, XAB2, XPO1, XPO5, XRCC3, YAP1, YES1, YWHAB, YWHAE, YWHAG, YWHAH, YWHAQ, YWHAZ, YY1, ZAP70, ZBTB21, ZBTB24, ZBTB26,
ZBTB39, ZC3H18, ZC3H3, ZDHHC13, ZDHHC17, ZFP14, ZFP28, ZNF146, ZNF185, ZNF217, ZNF264, ZNF432, ZNF490, ZNF500, ZNF594, ZNF606, ZNF862, ZYX

Kinase: PAK4 (p21 (RAC1) activated kinase 4)
